Organism: Homo sapiens
Source: Gene Ontology annotations
Aspect: biological process
Evidence codes: IMP mutant phenotype

Genes annotated directly (1):
- SIRT1 (sirtuin 1): involved in, IMP PMID:17505061

GO term: negative regulation of cellular response to testosterone stimulus
Any process that stops, prevents or reduces the frequency, rate or extent of cellular response to testosterone stimulus.
Identifier: GO:2000655
Parent terms: is a negative regulation of cellular process; is a negative regulation of response to stimulus; is a regulation of cellular response to testosterone stimulus
Regulates: negatively regulates cellular response to testosterone stimulus
